Myosclerosis
Homo sapiens, Orphanet rare diseases and associated genes

Myosclerosis is a rare, genetic, non-dystrophic myopathy characterized by early, diffuse, progressive muscle and joint contractures that result in severe limitation of movement of axial, proximal, and distal joints, walking difficulties in early childhood and toe walking. Patients typically present thin, sclerotic muscles with a woody consistency, mild girdle and proximal limb weakness with moderate distal weakness and scoliosis. Muscle biopsy shows partial collagen VI deficiency at the myofiber basement membrane and absent collagen VI around most endomysial/perimysial capillaries.

Identifier: ORPHA:289380
Parent terms: is a Non-dystrophic myopathy; is a Qualitative or quantitative defects of collagen 6

Associated genes (1):
- COL6A2 (collagen type VI alpha 2 chain): disease-causing germline mutation(s), PMID:18852439
